# spermine synthase activity (GO:0016768)

Organism: Mus musculus
Source: miEAA, GO Annotations indirect mature

microRNAs (5):
mmu-miR-871-5p, mmu-miR-1955-3p, mmu-miR-409-3p, mmu-miR-709, mmu-miR-344f-3p
